DIOSMIN
Homo sapiens, DGIdb

Targets (4):
- KDM4A (lysine demethylase 4A): DTC
- POLB (DNA polymerase beta): DTC
- POLH (DNA polymerase eta): DTC
- POLK (DNA polymerase kappa): DTC
